Disease: Dyschezia
Species: Homo sapiens
Database: DisGeNET, curated associations
UMLS: C0237326
Class: Sign or Symptom

Associated genes (5):
- GCG (glucagon): score 0.30; CTD; 1 papers
- OPRM1 (opioid receptor mu 1): score 0.30; CTD; 1 papers
- POMC (proopiomelanocortin): score 0.30; CTD; 1 papers
- PON1 (paraoxonase 1): score 0.30; CTD; 1 papers
- GPBAR1 (G protein-coupled bile acid receptor 1): score 0.30; CTD; 1 papers
